Gene list: clathrin-coated vesicle cargo loading
Species: Homo sapiens
Database: Harmonizome dataset GO Biological Process Annotations 2025
Link: http://amigo.geneontology.org/amigo/term/GO:0035652
Set type: biological process
Association: gene-biological process associations from curated gene annotations
Measurement: association by literature curation

Genes (7):
AP3B1, AP3B2, AP3D1, AP3M1, AP3M2, AP3S1, AP3S2
